# Dermatomycoses

Organism: Homo sapiens
Source: DisGeNET, all sources
Class: Disease or Syndrome

Score below 0.1, mostly text-mined (6):
APOE, CD1A, STAT3, TNF, PART1, CARD9

UMLS: C0011630
